Organism: Homo sapiens
Source: Harmonizome dataset Pathway Commons Protein-Protein Interactions
Set type: interacting protein
Association: protein-protein associations from low-throughput or high-throughput protein-protein interaction data
Measurement: association by data aggregation

Genes (16):
MAPK11 MAPK14 FMNL1 UBC MYC MAPKAPK2 CD209 MAP2K1 TAF1 ERC2 BAG3 MAX KSR1 PRKCB ACTG1 BMPR2

Gene list: LSP1
lymphocyte-specific protein 1. This gene encodes an intracellular F-actin binding protein. The protein is expressed in lymphocytes, neutrophils, macrophages, and endothelium and may regulate neutrophil motility, adhesion to fibrinogen matrix proteins, and transendothelial migration. Alternative splicing results in multiple transcript variants encoding different isoforms. [provided by RefSeq, Jul 2008] (NCBI Entrez Gene Database, 4046)
Link: http://www.ncbi.nlm.nih.gov/gene/4046
